Structure: adult s-LNv neuron
Species: Drosophila melanogaster
Database: Alliance of Genome Resources curated wild-type expression
Description: Neuron of the period-expressing LNv cluster of the adult brain, with a small cell body and generally located more ventrally than the l-LNv neurons (Helfrich-Forster et al., 2007). There are 5 cells present in each cluster, all except one of which express Pdf (Helfrich-Forster et al., 2007; Ma et al., 2021). These cells also express sNPF (Johard et al., 2009; Ma et al., 2021).
Identifier: FBbt:00007428
Synonyms: adult sLNv; adult small LNv; s-LNv; s-vLN neuron
Parent terms: is a LNv neuron; is a visual system neuron; is a sNPF neuron
Child terms with annotated genes: s-LNv Pdf neuron (15); adult Pdf negative s-LNv neuron (10)

Genes expressed here (21):
- CCHa1-R (CCHamide-1 receptor): (adult stage, in situ reporter) PMID:30246807
- CkIIalpha (casein kinase IIalpha): (adult stage, immunohistochemistry) PMID:24100293
- Clk (Clock): (pharate adult stage P9, in situ reporter) PMID:26041931; (adult stage, in situ reporter) PMID:19755581; 18 more
- crc (cryptocephal): (adult stage, in situ reporter) PMID:20011537; (adult stage, in situ reporter) PMID:24631345
- cry (cryptochrome): (wandering third instar larval stage, in situ reporter) PMID:18302156; (adult stage, immunohistochemistry) PMID:18663237; 3 more
- cwo (clockwork orange): (adult stage, in situ reporter) PMID:18375860
- cyc (cycle): (adult stage, in situ reporter) PMID:26041931
- Dad (Daughters against dpp): (adult stage, in situ reporter) PMID:24339749
- dsx (doublesex): (adult stage, in situ reporter) PMID:31856635
- FMRFa (FMRFamide): (adult stage, in situ reporter) PMID:16856134
- Gfrl (Glial cell line-derived neurotrophic family receptor-like): (adult stage, in situ reporter) PMID:31856635
- Hr51 (Hormone receptor 51): (adult stage, immunohistochemistry) PMID:22658597
- l(2)Mai179: (adult stage, in situ reporter) PMID:20011537
- nmo (nemo): (adult stage, in situ reporter) PMID:21514156
- Pdf (Pigment-dispersing factor): (adult stage, immunohistochemistry) PMID:17307880; (wandering third instar larval stage, in situ reporter) PMID:25088417; 6 more
- Pdfr (Pigment-dispersing factor receptor): (adult stage, in situ reporter) PMID:19038223
- Pdp1 (PAR-domain protein 1): (adult stage, immunohistochemistry) PMID:16407545
- per (period): (adult stage, in situ reporter) PMID:16856134; (adult stage, immunohistochemistry) PMID:17307880; 3 more
- Shaw (Shaker cognate w): (adult stage, immunohistochemistry) PMID:18509535
- tim (timeless): (adult stage, immunohistochemistry) PMID:17307880; (adult stage, in situ reporter) PMID:10842219; 4 more
- vri (vrille): (adult stage, immunohistochemistry) PMID:23010658; (adult stage, RNA in situ) PMID:11239435

Further genes annotated to more specific terms (11):
- Bx (Beadex)
- ChAT (Choline acetyltransferase)
- for (foraging)
- ITP (Ion transport peptide)
- NPF (neuropeptide F)
- Pura (Puratrophin-1-like)
- Rdl (Resistant to dieldrin)
- Rh7 (Rhodopsin 7)
- slgA (sluggish A)
- sNPF (short neuropeptide F precursor)
- Srrm1 (Serine-arginine repetitive matrix 1)
